Venous cells, Embryonic stem cells
Homo sapiens, singleCellBase

Papers: Multi-layered Spatial Transcriptomics Identify Secretory Factors Promoting Human Hematopoietic Stem Cell Development
Tissue: Embryonic stem cells

Markers, PMID 32946788 (3):
- APLNR (apelin receptor)
- NR2F2 (nuclear receptor subfamily 2 group F member 2)
- NT5E (5'-nucleotidase ecto)
